Organism: Mus musculus
Source: miEAA, GO Annotations indirect mature

microRNAs (36):
mmu-miR-26a-5p, mmu-miR-1195, mmu-miR-18a-5p, mmu-miR-329-3p, mmu-miR-675-3p, mmu-miR-29b-3p, mmu-miR-137-3p, mmu-miR-3089-5p, mmu-miR-3082-5p, mmu-miR-511-3p, mmu-miR-448-3p, mmu-miR-742-3p, mmu-miR-3090-5p, mmu-miR-139-5p, mmu-miR-804, mmu-miR-346-3p, mmu-miR-1a-3p, mmu-miR-214-3p, mmu-miR-669h-3p, mmu-miR-669i, mmu-miR-126a-3p, mmu-miR-758-3p, mmu-miR-29a-3p, mmu-miR-3065-5p, mmu-miR-362-3p,
mmu-miR-362-5p, mmu-miR-15a-5p, mmu-miR-669j, mmu-miR-133a-3p, mmu-miR-494-3p, mmu-miR-466i-3p, mmu-miR-3113-5p, mmu-miR-92a-3p, mmu-miR-206-3p, mmu-miR-654-3p, mmu-miR-669k-3p

microRNA set: skeletal muscle satellite cell maintenance involved in skeletal muscle regeneration (GO:0014834)
